Set: IPCEF1
Species: Homo sapiens
Database: Harmonizome dataset Pathway Commons Protein-Protein Interactions
Description: interaction protein for cytohesin exchange factors 1.  (NCBI Entrez Gene Database, 26034)
Link: http://www.ncbi.nlm.nih.gov/gene/26034
Set type: interacting protein
Association: protein-protein associations from low-throughput or high-throughput protein-protein interaction data
Measurement: association by data aggregation

Genes (474):
ABR, ACAP2, ACOT11, ACTN4, ADAM10, ADRM1, AGK, AHNAK, AIDA, AKT1S1, ANKRD11, ANXA1, ANXA11, ANXA2, ANXA3, ANXA4, ANXA5, ANXA6, ANXA7, ANXA9, AP1G1, AP1M2, AP2A1, AP2B1, AP3D1,
ARAP1, ARCN1, ARF1, ARF4, ARF6, ARHGAP35, ARHGAP8, ARHGEF10L, ARL1, ARL2, ARL6IP1, ARL8A, ASAH1, ASPSCR1, ATG5, ATG7, ATM, ATP6V0C, ATP6V0D1, ATP6V1A, ATP6V1B2, ATP6V1C1, ATP6V1C2, ATP6V1D, ATP6V1E1,
ATP6V1G1, ATP6V1H, BAZ1A, BAZ1B, BCAP29, BCAP31, BCCIP, BET1, BIN1, BLOC1S5, BLOC1S6, CAB39, CACYBP, CADPS2, CALR, CANX, CASK, CCDC50, CCND1, CDC42, CDC42BPB, CDC5L, CDIPT, CDK1, CDK4,
CDK5, CENPV, CFL1, CHD3, CHD4, CHMP1A, CHMP1B, CHMP2A, CHMP5, CHP1, CISD2, CKAP5, CLTA, CLTC, CNN2, CNPY3, COG3, COG4, COMMD3, COPB1, COPB2, COPE, COPG1, COPZ1, CPNE1,
CPNE3, CSNK1A1, CSNK2A2, CTNNB1, CTNND1, CYTH1, CYTH2, CYTH3, CYTH4, DCTN2, DCTN3, DGKK, DGKQ, DIAPH1, DIDO1, DNM2, DNMBP, DOCK1, DOCK5, DOCK6, DST, DUSP3, DYNC1H1, DYNC1I2, DYNC1LI2,
ECSIT, EGF, EGFR, EHD1, EHD4, EIF2B1, EIF2B2, EIF2B3, EIF2B4, EIF2B5, EIF2D, ELMO3, EPB41L2, EPHA2, EPS8, EPS8L2, EPS8L3, ERGIC1, ERGIC3, ERLIN1, ERLIN2, EXOC1, EXOC2, EXOC3, EXOC4,
EXOC5, EXOC6, EXOC7, EXOC8, FGD4, FLNB, FLOT1, FNBP1L, FRMPD3, GAA, GBF1, GDI2, GIGYF2, GLYR1, GNA11, GNAI1, GNAI2, GNAI3, GNAS, GNB1, GOLIM4, GOLPH3, GOPC, GOSR1, GOSR2,
GPRC5A, GRB2, GRIPAP1, GSK3B, HCFC1, HGS, HLA-C, HOOK1, HSPA1B, HTT, ILKAP, IQGAP1, IQGAP2, IQGAP3, IST1, JAK1, KIF1A, KIF20B, KIF2A, KIF4A, KIF5B, KIFC1, KLC1, KLC2, KLC4,
LAMP1, LGMN, LGR5, LIN7C, LMO7, LRCH4, LRP10, MAD2L1, MAP2K3, MAP2K4, MAPK1, MAPK14, MAPK3, MAPK7, MAPK8, MAPK8IP3, MAPKAPK3, MAPRE1, MARK2, MCM2, MOSPD2, MTOR, MVP, MYH9, MYO7B,
MYOF, NAPG, NCAPG, NIBAN2, NRAS, NRBP1, NSF, NSMCE3, NUDC, NUP50, OSBP, OSBPL10, PDCD4, PDCD6, PDCD6IP, PDS5A, PDS5B, PGAM5, PHB1, PHB2, PIK3C2B, PIK3R1, PIN1, PITPNA, PITPNB,
PKN2, PLA2G4A, PLA2G4B, PLEC, PLEK2, PLEKHA2, PLEKHA5, PLEKHA7, PLEKHF2, PLEKHG3, PLEKHH1, PLIN3, PLS1, PPM1A, PPP1CA, PPP1CB, PPP1R7, PPP1R9B, PPP2CA, PPP4R3A, PPP5C, PRAF2, PRKAB1, PRKAG1, PRKAR2A,
PRKCD, PRKDC, PSEN1, PTK2, PTP4A1, PTPN1, RAB10, RAB11B, RAB13, RAB14, RAB17, RAB18, RAB19, RAB1A, RAB21, RAB23, RAB2A, RAB33B, RAB35, RAB3GAP1, RAB43, RAB5A, RAB5B, RAB5C, RAB6A,
RAB7A, RAB8A, RAB9A, RABAC1, RABEP1, RABL3, RABL6, RAC1, RACGAP1, RACK1, RALA, RALB, RAN, RANBP1, RANBP17, RANGAP1, RAP1A, RAP1GDS1, RAP2B, RAPGEF4, RASL11A, RBX1, RHEB, RHOA, RHOT1,
RHOT2, RIF1, RIMS1, RINT1, RMND1, RPS6KA5, RRAS2, RSF1, RSU1, RTN3, SACM1L, SAR1A, SCAMP1, SCAMP2, SCAMP3, SCARB2, SCFD1, SCFD2, SCP2, SDF4, SEC22B, SEC23A, SEC31A, SEC61A1, SEC61B,
SEL1L, SEPTIN10, SEPTIN11, SEPTIN14, SEPTIN2, SEPTIN7, SEPTIN8, SEPTIN9, SFT2D3, SGK3, SHB, SIGMAR1, SKP1, SLC25A33, SLC30A9, SMAD2, SMAD4, SMC1A, SMC2, SMC3, SMC4, SNAP23, SNF8, SNPH, SNX1,
SNX12, SNX13, SNX14, SNX2, SNX3, SNX4, SNX5, SPECC1L, SPTBN1, STAG1, STAM, STAMBPL1, STARD10, STARD5, STAT1, STAT3, STEAP3, STOML2, STX12, STX16, STX17, STX18, STX3, STX4, STX5,
STXBP2, STXBP3, SWAP70, SYK, SYNE2, SYNJ2BP, TAGLN2, TAP1, TAP2, TBC1D4, TEC, TFRC, TJP1, TJP2, TLN1, TLN2, TM9SF1, TMED10, TNFAIP8, TOM1, TP53BP2, TPX2, TRAPPC3, TRAPPC4, TRIM24,
TRIM28, TRRAP, TXLNA, TXLNG, UCHL3, UHRF1, ULK3, UNC93B1, URGCP, USE1, USH1C, USP8, USP9X, VAC14, VAMP3, VAMP7, VAMP8, VAPA, VAPB, VASP, VAV2, VIPAS39, VPS16, VPS18, VPS25,
VPS26A, VPS28, VPS29, VPS33A, VPS33B, VPS35, VPS36, VPS37B, VPS4A, VPS4B, VPS51, VTA1, VTI1A, WASF2, WASHC2A, WASL, XPO4, XPO7, XPOT, ZFPL1, ZFYVE1, ZW10, ZWILCH, ZWINT
